Organism: Xenopus tropicalis
Source: Gene Ontology annotations
Aspect: molecular function
Evidence codes: IBA biological aspect of ancestor

Genes annotated directly (1):
- ttll10 (tubulin tyrosine ligase like 10): enables, IBA

GO term: protein-glycine ligase activity, elongating
Catalysis of the posttranslational transfer of one or more glycine residues to a glycine residue covalently attached to the gamma-carboxyl group of a glutamate residue on a target protein, resulting in the elongation of a polyglycine side chain.
Identifier: GO:0070737
Synonyms: protein glycylase activity, elongating
Parent terms: is a protein-glycine ligase activity
